Organism: Bos taurus
Source: Gene Ontology annotations
Aspect: molecular function
Evidence codes: IBA biological aspect of ancestor; IEA electronic annotation

Genes annotated directly (1):
- FGGY (FGGY carbohydrate kinase domain containing): enables, IEA; IBA

GO term: D-ribulokinase activity
Catalysis of the reaction: ATP + D-ribulose = ADP + D-ribulose 5-phosphate.
Identifier: GO:0019150
Parent terms: is a phosphotransferase activity, alcohol group as acceptor; is a carbohydrate kinase activity
